Gene list: ionotropic glutamate receptor complex
Species: Homo sapiens
Database: Harmonizome dataset GO Cellular Component Annotations 2023
Description: A multimeric assembly of four or five subunits which form a structure with an extracellular N-terminus and a large loop that together form the ligand binding domain. The C-terminus is intracellular. The ionotropic glutamate receptor complex itself acts as a ligand-gated ion channel; on binding glutamate, charged ions pass through a channel in the center of the receptor complex. (Gene Ontology, GO_0008328)
Link: http://amigo.geneontology.org/amigo/term/GO:0008328
Set type: cellular component
Association: gene-cellular component associations from curated gene annotations
Measurement: association by literature curation

Genes (34):
CACNG2, CACNG3, CACNG4, CACNG5, CACNG7, CACNG8, CNIH3, CNIH4, DLG4, GRIA1, GRIA2, GRIA3, GRIA4, GRID2, GRIK1, GRIK2, GRIK3, GRIK4, GRIK5, GRIN1, GRIN2A, GRIN2B, GRIN2C, GRIN2D, GRIN3A,
GRIN3B, OLFM2, PTK2B, SHISA6, SHISA7, SHISA8, SHISA9, VWC2, VWC2L
